Organism: Homo sapiens
Source: DisGeNET, curated associations
Class: Disease or Syndrome

Associated genes (4):
- GNAT2 (G protein subunit alpha transducin 2): score 0.30; ORPHANET; 1 papers
- GUCA1A (guanylate cyclase activator 1A): score 0.30; ORPHANET; 2 papers
- PDE6C (phosphodiesterase 6C): score 0.30; ORPHANET; 1 papers
- CNGB3 (cyclic nucleotide gated channel subunit beta 3): score 0.30; ORPHANET; 1 papers

Disease: Progressive cone dystrophy (without rod involvement)
UMLS: C0271092
